# ZSCAN5A (zinc finger and SCAN domain containing 5A)

Organism: Homo sapiens
Source: ChEA3 tissue library, urinary
Content: genes co-expressed with the factor in samples of this tissue

Co-expressed genes (300):
LMNTD1, FBXO24, RP5-1063M23.3, LINC00680, SIGLEC8, INSL6, RP11-726G1.1, RP11-308D16.2, GTF2IP7, ITPRID1, AC002429.5, SLC38A6, PTPRVP, LRTM3, HLA-L, RP13-726E6.2, FAM182B, C12orf60, WHAMMP3, HMGN2P46, CECR7, RP11-646I6.3, SKINT1L, CCDC32, STPG4,
POLR1HASP, FAM231D, DNAAF4, SMIM8, RFX4, RP11-381O7.3, DNM1P51, RPL3L, FAM153B, MLIP, ZNF19, RP11-15B24.5, FAM135B, KRTAP5-11, TPTEP1, KIAA2012, GPR37L1, ZNF345, PKD2L2, RP11-160C18.2, LILRA2, BX004987.1, ACOT11, SPATA17, CCDC180,
CTD-2554C21.2, RP11-794P6.2, ZNF611, RP1-274L7.4, CARD14, ADAMTS7P4, GOLGA8R, LRRC37A7P, RP11-504P24.3, FAM47E, ANTXRL, ATP6AP1L, CA5B, SLC35F4, RDH16, RPL23AP87, RP11-252A24.2, ERVFRD-1, VDAC1P8, SLC22A25, RP3-449O17.1, CFAP92, CTD-2311M21.2, SETMAR, DET1,
DUSP19, CROCCP3, ENPP7P8, WDR89, ZNF470, AC005154.7, TPTE2P2, BEAN1, TPH1, EFCAB3, ZNF839, PGA4, TRPM1, ZNF200, FAM90A12, C2orf92, AC008132.13, FAM186A, SLC44A3-AS1, RP11-849H4.2, XKR5, CC2D2B, RP11-9J18.1, TESPA1, DISC1,
SHISAL2A, ALG1L2, GADL1, ZNF778, CATSPERB, EPS15P1, PGA3, LILRA5, GUSBP1, TEX9, UNC79, C10orf67, ACYP2, FBXL13, IGFL4, XX-CR54.1, RP11-455G16.1, MYLK3, ANKRD20A3P, RP11-551L14.4, DGCR5, ZNF571, AC010980.2, ACSL6, MTRFR,
RP11-17M15.2, SLC19A3, CAPS2, CCDC90B, RP11-507M3.1, AC068279.3, SUGT1, NEGR1, SLC25A45, SYT16, ADRA1A, MAB21L3, SSUH2, MOXD2P, OR4D7P, SENP8, AC093642.5, AC007040.11, TPH2, STK31, MUC22, CDKL5, TANGO2, SLC28A2, LCN15,
FAM228B, UBXN8, ZNF788P, DYNAP, NUTM2B, WTIP, SDHAP1, TOGARAM2, CCDC144NL, FCRL3, DNAI4, CTD-3088G3.8, BCRP2, AMN1, ALG11, ESR2, SIGLEC11, AC005281.1, NKAPP1, RP11-43F13.1, CCDC30, NUTM2D, CTD-3105H18.18, IQCH, TPTE2P6,
GXYLT1P4, ANKRD30A, UBE2Q2P1, RP11-680E19.1, UNC80, KCNV1, CYB5R5, REDIC1, OR2A9P, EFCAB6, GRM5, ZC3H10, UTS2B, FAM74A4, INO80C, TMEM231, SLC22A20P, RRN3P3, WASHC2EP, KLRD1, HTRA4, DTWD1, NWD1, C12orf76, NYAP2,
AC007326.1, ZNF564, AC006116.20, JRK, ZNF670-ZNF695, LRRC37A11P, TTC6, ZC3H12B, OAZ3, FGF13, SYNE3, XKR4, KCNE4, ERCC4, RP11-10O17.1, AC008072.1, FPGT-TNNI3K, TPRXL, ADAMTSL3, ZNF785, ZNF519, RCL1, MYLK4, SCIMP, ZNF471,
ZNF154, ZNF596, DMAC2L, PRR13P1, SEPTIN7P2, MKRN3, RP11-113D6.10, TBC1D3B, ANKRD20A19P, LIMD1, CEP164P1, CCDC144A, RP11-353N4.5, PPP5D1P, CROCCP2, CCDC122, CYP2G1P, C4BPB, CSPG4P12, CFAP69, PATE4, CH17-472G23.2, CCDC125, RSU1P2, HEATR4,
C20orf204, TPTE2P5, OLA1P3, GJA9, GHRL, RP11-74M13.4, GLB1L3, ZNF583, ZNF774, STK33, TIMM23B, ZNF286B, ERICH6, AKR1B15, H3-7, TPM3P9, FRG1HP, CSMD3, RYR3, EML6, ZNF80, HSD17B13, LRRC74B, GNB5, CH17-270A2.2,
RBFOX1, LILRB4, ACSF3, PRDM7, TANGO6, CCDC148, NFATC3, AC007875.2, HAPSTR1, CD101, METTL15, RP11-456J20.1, EFHC1, SCN3A, ST8SIA1, CYP46A1, C5orf63, ZNF341, IFT38, TMEM212, GTF2IP13, TNFSF14, FAM91A3P, LCLAT1, PDPK2P
